Organism: Danio rerio
Source: FishEnrichr library GO Molecular Function 2018
Set type: genes annotated to a Gene Ontology molecular function

Genes (18):
si:dkey-183j2, grid2, gabra1, gabrg1, grik1a, gabra6b, grik4, grik1b, gabrg2, gabra5, gabra6a, grid1b, grik5, gabra4, gabra2a, grid1a, gabra3, si:ch211-251b21

Gene set: transmitter-gated ion channel activity (GO:0022824)
